Organism: Homo sapiens
Source: Orphanet rare diseases and associated genes

Associated genes (3):
- CTNNB1 (catenin beta 1): disease-causing germline mutation(s) (gain of function), PMID:38173341
- EVC (EvC ciliary complex subunit 1): disease-causing germline mutation(s), PMID:10700184
- EVC2 (EvC ciliary complex subunit 2): disease-causing germline mutation(s), PMID:23220543 PMID:22791528 PMID:16404586

Disease: Acrofacial dysostosis, Weyers type
A rare ectodermal dysplasia syndrome with bone abnormalities characterized by onychodystrophy; anomalies of the lower jaw, oral vestibule and dentition; post-axialpolydactyly; moderately restricted growth with short limbs; and normal intelligence. Although it closely resembles Ellis-van Creveld syndrome, an allelic disorder and another type of ciliopathy, WAD is usually a milder disease without the presence of heart abnormalities and is inherited in an autosomal dominant manner.
Identifier: ORPHA:952
Parent terms: is a Acrofacial dysostosis; is a Ectodermal dysplasia syndrome; is a Branchial arch or oral-acral syndrome; is a Multiple congenital anomalies/dysmorphic syndrome without intellectual disability; is a Genetic multiple congenital anomalies/dysmorphic syndrome without intellectual disability; is a Genetic branchial arch or oral-acral syndrome
